microRNA set: UCACACA
Species: Homo sapiens
Database: miEAA, miRBase Seed family mature

microRNAs (1):
- hsa-miR-377-3p
